Organism: Rattus norvegicus
Source: Gene Ontology annotations
Aspect: molecular function
Evidence codes: IBA biological aspect of ancestor; IEA electronic annotation; ISO sequence orthology

Genes annotated directly (5):
- St6galnac3: enables, IBA
- St6galnac1: enables, IEA; IBA; ISO
- St6galnac6: enables, ISO
- St6galnac5: enables, IBA; ISO
- St6galnac2: enables, IEA; IBA; ISO

GO term: alpha-N-acetylgalactosaminide alpha-2,6-sialyltransferase activity
Catalysis of the reaction: CMP-N-acetylneuraminate + glycano-(1->3)-(N-acetyl-alpha-D-galactosaminyl)-glycoprotein = CMP + glycano-[(2->6)-alpha-N-acetylneuraminyl]-(N-acetyl-D-galactosaminyl)-glycoprotein.
Identifier: GO:0001665
Parent terms: is a sialyltransferase activity
